Organism: Mus musculus
Source: Rat Genome Database disease ontology annotations
Evidence codes: IDA direct assay; ISO sequence orthology

Genes annotated directly (4):
- Ager (advanced glycosylation end product-specific receptor): IDA PMID:21347371
- Trpv3 (transient receptor potential cation channel, subfamily V, member 3): ISO PMID:22189789
- Mmp9 (matrix metallopeptidase 9): ISO PMID:10509643
- Camp (cathelicidin antimicrobial peptide): ISO from CTD PMID:35926563

Disease: rosacea
A cutaneous disorder primarily of convexities of the central part of the FACE, such as FOREHEAD; CHEEK; NOSE; and CHIN. It is characterized by FLUSHING; ERYTHEMA; EDEMA; RHINOPHYMA; papules; and ocular symptoms. It may occur at any age but typically after age 30. There are various subtypes of rosacea: erythematotelangiectatic, papulopustular, phymatous, and ocular (National Rosacea Society's Expert Committee on the Classification and Staging of Rosacea, J Am Acad Dermatol 2002; 46:584-7).
Identifier: DOID:8881
Synonyms: acne erythematosa; Acne Rosacea; acne roscea; Erythematotelangiectatic Rosacea; Granulomatous Rosacea; Ocular Rosacea
Parent terms: is a skin disease
